Organism: Homo sapiens
Source: Harmonizome dataset DISEASES Text-mining Gene-Disease Association Evidence Scores
Set type: disease
Association: gene-disease associations from automated text-mining of biomedical literature
Measurement: association by text-mining

Genes (58):
NUMB, CD4, KIN, UNC93B1, STAG2, IMPA1, RARG, MBTPS2, MDM2, NADK, KRT13, TP53, CYP26A1, FMN1, PTPRN2, CDKN2C, GCG, KRT16, LALBA, TF, JPT1, CLEC3A, CLEC2B, CLEC10A, WNT5A,
THRB, F2RL1, CCNE1, DSG3, DSG1, NR1I2, HBA1, HBA2, MEN1, IFNA1, MSH2, CDKN2B, PROS1, ALPG, ALPP, ALPL, PMEL, MMP12, SDC1, MMP9, MLH1, CARTPT, CMA1, RARS1, SERPINB1,
IDO1, ALB, ACE, SERPING1, TNFRSF1B, LYZ, MMP2, COL17A1

Gene set: lip disease
